GO term: SMC loading complex
Species: Saccharomyces cerevisiae S288C
Database: Gene Ontology annotations
Description: A protein complex required for the loading of a structural maintenance of chromosome (SMC) complex, such as cohesin, condensin or SMC5/SMC6, onto DNA. Appears to be eukaryotically conserved.
Identifier: GO:0032116
Parent terms: is a nuclear protein-containing complex
Child terms with annotated genes: Scc2-Scc4 cohesin loading complex (1)
Aspect: cellular component
Evidence codes: IPI physical interaction

Genes annotated directly (2):
- SCC4 (cohesin-loading factor complex subunit SCC4): part of, IPI with SCC2 PMID:10882066; IPI PMID:26038942
- SCC2 (cohesin-loading factor complex subunit SCC2): part of, IPI with SCC4 PMID:10882066; IPI PMID:26038942
